Relations of Homo sapiens RALGAPB in MSigDB transcription factor motif sets, through Pathway Commons

RALGAPB has its expression controlled by AHR; ELK1; NRF1; SP1.